HRK (Homo sapiens): relations recorded in curated interaction databases

HRK interacts with BAD (HPRD) [PMID 11483855]; BCL2 (BIND/BioGRID/HPRD) [PMID 9130713, 15694340]; BCL2A1 (BIND/BioGRID/HPRD) [PMID 15694340]; BCL2L1 (BIND/IntAct/BioGRID/HPRD) [PMID 9130713, 10075695, 14596824, 15031724, 15694340, 15721256 and 1 more]; BCL2L2 (BIND/IntAct/BioGRID/HPRD) [PMID 15694340]; BCL2L2-PABPN1 (BIND/IntAct/BioGRID/HPRD) [PMID 15694340]; BNC1 (BIND) [PMID 15694340]; C1QBP (IntAct/HPRD) [PMID 15031724]; ELAVL1 (BioGRID) [PMID 19322201]; MCL1 (IntAct/BioGRID) [PMID 15031724, 15694340].